KB-1608C10.2
Homo sapiens, miEAA, NPInter mature

microRNAs (7):
hsa-miR-365b-3p, hsa-miR-485-3p, hsa-miR-186-3p, hsa-miR-217-5p, hsa-miR-6884-5p, hsa-miR-652-3p, hsa-miR-365a-3p
